Organism: Homo sapiens
Source: Harmonizome dataset HMDB Metabolites of Enzymes
Set type: metabolite
Association: protein-metabolite associations by manual literature curation
Measurement: association by literature curation

Genes (34):
- APOA1 (apolipoprotein A1)
- APOA4 (apolipoprotein A4)
- APOA5 (apolipoprotein A5)
- APOB (apolipoprotein B)
- APOC3 (apolipoprotein C3)
- APOE (apolipoprotein E)
- CD36 (CD36 molecule (CD36 blood group))
- CEL (carboxyl ester lipase)
- CES1 (carboxylesterase 1)
- CETP (cholesteryl ester transfer protein)
- CPT1A (carnitine palmitoyltransferase 1A)
- CPT1B (carnitine palmitoyltransferase 1B)
- CPT2 (carnitine palmitoyltransferase 2)
- DGAT1 (diacylglycerol O-acyltransferase 1)
- DGAT2 (diacylglycerol O-acyltransferase 2)
- LIPA (lipase A, lysosomal acid type)
- LIPC (lipase C, hepatic type)
- LIPE (lipase E, hormone sensitive type)
- LIPF (lipase F, gastric type)
- LIPG (lipase G, endothelial type)
- LPL (lipoprotein lipase)
- MGLL (monoglyceride lipase)
- MOGAT1 (monoacylglycerol O-acyltransferase 1)
- MOGAT2 (monoacylglycerol O-acyltransferase 2)
- MOGAT3 (monoacylglycerol O-acyltransferase 3)
- MTTP (microsomal triglyceride transfer protein)
- P4HB (prolyl 4-hydroxylase subunit beta)
- PLB1 (phospholipase B1)
- PNLIP (pancreatic lipase)
- PNLIPRP1 (pancreatic lipase related protein 1)
- PNLIPRP2 (pancreatic lipase related protein 2 (gene/pseudogene))
- PNPLA3 (patatin like domain 3, 1-acylglycerol-3-phosphate O-acyltransferase)
- PNPLA4 (patatin like domain 4, phospholipase and triacylglycerol lipase)
- SLC27A1 (solute carrier family 27 member 1)

Gene list: TG(20:2n6/24:1(15Z)/20:2n6)
Link: http://www.hmdb.ca/metabolites/HMDB53446
